# stomach cancer

Organism: Homo sapiens
Source: Harmonizome dataset GWASdb SNP-Disease Associations
Set type: disease
Association: gene-disease associations by manual GWAS curation
Measurement: genetic association by data aggregation from genome-wide association and other genetic association studies

A gastrointestinal system cancer that is located_in the stomach. (Human Disease Ontology, DOID_10534)

Genes (33):
APOE, TOMM40, LPA, LDLR, DNAH11, LRFN2, PRKAA1, HMGCR, PLCE1, CHEK2, ABCG8, SLCO1B1, MUC1, PSCA, APOC1, FBXO11, CETP, ABCC2, PLCXD2, RELN, ZBTB20, ADCY2, MTX1, TRIM46, SOX6,
GJA3, SH2D4B, SLC44A5, SMARCAD1, LY6K, PCNP, SPATA6L, ZBTB11

Link: http://jjwanglab.org/gwasdb/gwasdb2/gwasdb2/go_trait/DOID:10534
